Organism: Homo sapiens
Source: Enrichr library GeneSigDB
Set type: gene signatures transcribed from tables of published papers
Resource: https://pubmed.ncbi.nlm.nih.gov/22110038/

Genes (24):
- HBB (hemoglobin subunit beta)
- PRKACB (protein kinase cAMP-activated catalytic subunit beta)
- HDC (histidine decarboxylase)
- ANGPT2 (angiopoietin 2)
- LXN (latexin)
- TPM1 (tropomyosin 1)
- TRAF5 (TNF receptor associated factor 5)
- HBG2 (hemoglobin subunit gamma 2)
- CPA3 (carboxypeptidase A3)
- ABCA1 (ATP binding cassette subfamily A member 1)
- MLPH (melanophilin)
- RGS2 (regulator of G protein signaling 2)
- LAT (linker for activation of T cells)
- SLC2A3 (solute carrier family 2 member 3)
- TPSB2 (tryptase beta 2)
- CHN2 (chimerin 2)
- GMPR (guanosine monophosphate reductase)
- PAX4 (paired box 4)
- CLCN3 (Cl-/H+ antiporter 3)
- HBD (hemoglobin subunit delta)
- ID2 (inhibitor of DNA binding 2)
- RYR3 (ryanodine receptor 3)
- LTBP1 (latent transforming growth factor beta binding protein 1)
- CD52 (CD52 molecule)

Gene set: 15941854-table1
Study: PMID:15941854
